microRNA set: response to UV-A (GO:0070141)
Species: Homo sapiens
Database: miEAA, GO Annotations indirect mature

microRNAs (326):
hsa-miR-378h, hsa-miR-99a-5p, hsa-miR-204-3p, hsa-miR-3179, hsa-miR-4643, hsa-miR-708-5p, hsa-miR-6503-3p, hsa-miR-5590-3p, hsa-miR-603, hsa-miR-34b-3p, hsa-miR-6077, hsa-miR-342-5p, hsa-miR-378f, hsa-miR-548ah-5p, hsa-miR-4716-3p, hsa-miR-145-5p, hsa-miR-380-5p, hsa-miR-576-3p, hsa-miR-93-5p, hsa-miR-558, hsa-miR-20a-5p, hsa-miR-7-1-3p, hsa-miR-202-3p, hsa-miR-133a-3p, hsa-miR-135a-5p,
hsa-miR-4464, hsa-miR-520a-3p, hsa-miR-192-3p, hsa-let-7c-5p, hsa-miR-1276, hsa-miR-224-5p, hsa-miR-4458, hsa-miR-3148, hsa-miR-6768-5p, hsa-miR-195-5p, hsa-miR-3191-5p, hsa-miR-6500-3p, hsa-miR-132-3p, hsa-miR-17-5p, hsa-miR-4803, hsa-miR-491-5p, hsa-miR-1193, hsa-miR-4796-3p, hsa-miR-34c-5p, hsa-miR-216b-3p, hsa-miR-206, hsa-let-7f-5p, hsa-miR-98-5p, hsa-miR-7107-5p, hsa-miR-188-5p,
hsa-miR-625-3p, hsa-miR-4500, hsa-miR-16-5p, hsa-miR-490-3p, hsa-miR-653-3p, hsa-miR-8080, hsa-miR-1-3p, hsa-miR-101-3p, hsa-miR-520e-3p, hsa-miR-3202, hsa-miR-496, hsa-miR-26b-5p, hsa-miR-876-3p, hsa-miR-323b-3p, hsa-miR-513a-5p, hsa-miR-449a, hsa-miR-4715-5p, hsa-miR-122-5p, hsa-miR-593-5p, hsa-miR-5699-5p, hsa-let-7g-5p, hsa-miR-6885-3p, hsa-miR-1271-5p, hsa-miR-95-3p, hsa-miR-4720-3p,
hsa-miR-323a-5p, hsa-miR-378i, hsa-miR-199a-3p, hsa-miR-6875-5p, hsa-miR-6764-3p, hsa-miR-494-3p, hsa-miR-145-3p, hsa-miR-7110-3p, hsa-miR-214-5p, hsa-miR-302b-3p, hsa-miR-3648, hsa-miR-432-3p, hsa-miR-211-5p, hsa-miR-106b-5p, hsa-miR-100-5p, hsa-miR-4804-3p, hsa-miR-451a, hsa-miR-365b-3p, hsa-miR-126-3p, hsa-miR-6817-3p, hsa-miR-4735-3p, hsa-miR-4689, hsa-miR-5010-3p, hsa-miR-21-3p, hsa-miR-5087,
hsa-miR-2392, hsa-miR-378c, hsa-miR-4691-5p, hsa-miR-193a-3p, hsa-miR-526b-3p, hsa-miR-491-3p, hsa-miR-7112-3p, hsa-miR-6735-3p, hsa-miR-448, hsa-miR-944, hsa-miR-9500, hsa-miR-495-3p, hsa-miR-6739-5p, hsa-miR-5589-5p, hsa-miR-4797-5p, hsa-miR-146b-5p, hsa-miR-302d-3p, hsa-miR-374a-5p, hsa-miR-516b-5p, hsa-miR-196a-5p, hsa-miR-2861, hsa-miR-6855-5p, hsa-miR-3973, hsa-miR-3153, hsa-miR-8054,
hsa-miR-128-3p, hsa-miR-4746-3p, hsa-miR-147a, hsa-miR-6819-5p, hsa-miR-1253, hsa-miR-6838-5p, hsa-miR-374b-5p, hsa-miR-4672, hsa-miR-137-3p, hsa-miR-541-5p, hsa-miR-4524b-5p, hsa-miR-574-3p, hsa-miR-6737-5p, hsa-miR-875-3p, hsa-miR-5692b, hsa-miR-185-3p, hsa-miR-545-3p, hsa-miR-574-5p, hsa-miR-3919, hsa-miR-378a-3p, hsa-miR-184, hsa-miR-4651, hsa-miR-7-5p, hsa-miR-4731-5p, hsa-miR-6747-5p,
hsa-miR-676-5p, hsa-miR-192-5p, hsa-let-7a-3p, hsa-miR-106a-5p, hsa-miR-15a-5p, hsa-miR-4666a-5p, hsa-miR-8069, hsa-miR-138-5p, hsa-miR-625-5p, hsa-miR-548k, hsa-miR-369-3p, hsa-miR-8068, hsa-miR-425-5p, hsa-miR-149-3p, hsa-miR-1199-3p, hsa-miR-7845-5p, hsa-miR-301b-3p, hsa-miR-34a-5p, hsa-miR-125a-5p, hsa-miR-892b, hsa-miR-302c-3p, hsa-miR-5197-3p, hsa-let-7b-5p, hsa-miR-4747-5p, hsa-miR-3714,
hsa-miR-4533, hsa-miR-6792-3p, hsa-miR-6848-3p, hsa-miR-4694-3p, hsa-miR-758-5p, hsa-miR-4483, hsa-miR-655-5p, hsa-miR-4311, hsa-miR-548av-5p, hsa-miR-9-5p, hsa-miR-891b, hsa-miR-875-5p, hsa-miR-654-3p, hsa-miR-20b-5p, hsa-miR-3147, hsa-miR-218-5p, hsa-miR-4742-3p, hsa-let-7a-5p, hsa-miR-382-3p, hsa-miR-3907, hsa-miR-1-5p, hsa-miR-6873-5p, hsa-miR-3609, hsa-miR-19b-1-5p, hsa-miR-5706,
hsa-miR-4261, hsa-miR-3157-5p, hsa-miR-1257, hsa-miR-503-5p, hsa-miR-518c-5p, hsa-let-7d-5p, hsa-miR-4782-5p, hsa-miR-3663-5p, hsa-miR-5196-5p, hsa-miR-4789-3p, hsa-miR-1915-5p, hsa-miR-21-5p, hsa-miR-608, hsa-miR-125b-5p, hsa-miR-4756-3p, hsa-miR-6748-3p, hsa-miR-105-5p, hsa-miR-24-3p, hsa-miR-365a-3p, hsa-miR-1299, hsa-miR-519d-3p, hsa-miR-4638-3p, hsa-miR-196b-5p, hsa-miR-34a-3p, hsa-miR-5587-5p,
hsa-miR-3940-5p, hsa-miR-4757-3p, hsa-miR-1293, hsa-miR-383-5p, hsa-miR-1234-3p, hsa-miR-330-5p, hsa-miR-542-5p, hsa-miR-378b, hsa-miR-6884-3p, hsa-miR-326, hsa-miR-520b-3p, hsa-miR-122b-3p, hsa-miR-152-3p, hsa-miR-6824-3p, hsa-miR-466, hsa-miR-4633-3p, hsa-let-7i-5p, hsa-miR-7706, hsa-miR-542-3p, hsa-miR-143-3p, hsa-miR-3941, hsa-miR-6733-5p, hsa-miR-4748, hsa-miR-3170, hsa-miR-4781-3p,
hsa-miR-27a-5p, hsa-miR-378e, hsa-miR-637, hsa-miR-10b-5p, hsa-miR-335-5p, hsa-miR-6511a-5p, hsa-miR-6874-5p, hsa-miR-3135a, hsa-miR-593-3p, hsa-miR-133b, hsa-miR-298, hsa-miR-142-5p, hsa-miR-338-3p, hsa-miR-1243, hsa-miR-29a-3p, hsa-miR-340-5p, hsa-miR-3922-5p, hsa-miR-6818-5p, hsa-miR-146a-5p, hsa-let-7e-5p, hsa-miR-19a-3p, hsa-miR-4666a-3p, hsa-miR-422a, hsa-miR-6843-3p, hsa-miR-6867-5p,
hsa-miR-548an, hsa-miR-219a-5p, hsa-miR-6866-3p, hsa-miR-302a-3p, hsa-miR-6873-3p, hsa-miR-22-3p, hsa-miR-1910-3p, hsa-miR-18b-5p, hsa-miR-424-5p, hsa-miR-5572, hsa-miR-193b-3p, hsa-miR-6794-5p, hsa-miR-92a-3p, hsa-miR-4758-3p, hsa-miR-4691-3p, hsa-miR-183-5p, hsa-miR-497-5p, hsa-miR-133a-5p, hsa-miR-409-3p, hsa-miR-651-3p, hsa-miR-4708-5p, hsa-miR-6812-5p, hsa-miR-5692c, hsa-miR-200a-3p, hsa-miR-30a-5p,
hsa-miR-155-5p, hsa-miR-3189-5p, hsa-miR-4709-3p, hsa-miR-27a-3p, hsa-miR-378d, hsa-miR-8066, hsa-miR-15b-5p, hsa-miR-4524a-5p, hsa-miR-4646-5p, hsa-miR-4425, hsa-miR-6500-5p, hsa-miR-18a-5p, hsa-miR-3126-5p, hsa-miR-563, hsa-miR-646, hsa-miR-27b-3p, hsa-miR-185-5p, hsa-miR-556-5p, hsa-miR-223-5p, hsa-miR-16-1-3p, hsa-miR-4537, hsa-miR-3622b-5p, hsa-miR-4664-5p, hsa-miR-5009-3p, hsa-miR-668-3p,
hsa-miR-96-5p
